Organism: Homo sapiens
Source: Rat Genome Database disease ontology annotations
Evidence codes: EXP inferred from experiment; IAGP association of genotype and phenotype

Genes annotated directly (1):
- STOX1 (storkhead box 1): EXP from CTD; IAGP from ClinVar; IAGP from OMIM; 1 more

Disease: Preeclampsia/Eclampsia 4
Identifier: DOID:9008239
Synonyms: PEE4; STOX1-RELATED CONDITION
Parent terms: is a pre-eclampsia
